# cyclic nucleotide-gated ion channel activity

Organism: Homo sapiens
Source: Harmonizome dataset GO Molecular Function Annotations
Set type: molecular function
Association: gene-molecular function associations from curated gene annotations
Measurement: association by literature curation

Catalysis of the transmembrane transfer of an ion by a channel that opens when a cyclic nucleotide has been bound by the channel complex or one of its constituent parts. (Gene Ontology, GO_0043855)

Genes (11):
AQP1 CNGA1 CNGA2 CNGA3 CNGA4 CNGB1 CNGB3 HCN1 HCN2 HCN4 KCNA10

Link: http://amigo.geneontology.org/amigo/term/GO:0043855
